CHEMBL571738
Homo sapiens, DSigDB

Evidence: Therapeutic Target Database

Inhibitor (4):
CA12, CA14, CA4, CA6
